Short stature due to partial GHR deficiency ORPHA:314802
Homo sapiens, Enrichr library Orphanet Augmented 2021

Set type: genes associated with a disease
Resource: http://www.orphadata.org/

Genes (101):
ACADL, ETFDH, SELENOP, IGFBP5, MYOC, PRKN, RBMS3, ANGPTL1, NRAP, BHMT, ALDH1L1, ANGPTL3, RNF152, CYP8B1, SCUBE2, DMGDH, FMO2, UGT2B4, CFHR1, DEFB132, C6, LONP2, DCN, DMD, C1S,
ACADSB, RERG, ALDH6A1, MLIP, OGN, RNF180, BHMT2, HMGCS2, KCNJ8, INMT, ADRA1A, PLN, KCND3, PALMD, NAALADL2, SYNPO2, PDLIM3, AVPR1A, HOGA1, ITIH5, SLC19A3, PRELP, C14orf180, ABCC9, COL3A1,
DPT, CMYA5, ACSS3, CASQ2, PGR, CD300LG, PLIN1, VSTM4, PRKD1, CRYAB, FMO3, SAR1B, OLFML1, ADAMTSL3, C7, DAAM2, ACSM5, ABCA8, AGTR1, OMD, CXCL12, MASP1, CPXM2, KLB, ACACB,
PTGIS, ADH1B, EMCN, FZD4, SLC25A16, CYP4A11, ENPP1, IGF1, NUPR1, ABCA6, AQP7, PDZRN3, AR, ABCA9, FMOD, C1QTNF7, COL14A1, MGP, THRSP, GHR, ADIPOQ, ADH1A, ASPN, ECM2, LRRC37A7P,
RGN
